# protein kinase C binding

Organism: Homo sapiens
Source: Harmonizome dataset GO Molecular Function Annotations 2023
Set type: molecular function
Association: gene-molecular function associations from curated gene annotations
Measurement: association by literature curation

Interacting selectively and non-covalently with protein kinase C. (Gene Ontology, GO_0005080)

Genes (37):
ABL1 ADAM9 ADCY4 ADCY6 AVPR1A AVPR1B CAVIN2 CAVIN3 CCDC88A DACT1 DACT2 DACT3 DSP GRK5 HDAC5 HDAC9 HINT1 HSPB1 IRS1 ITGAV PDLIM5 PICK1 PKN1 PKP2 PLEK
PRKCB PRKCSH PRKD2 RACK1 SQSTM1 TIRAP TOP2A TRPV4 TWF2 UGT1A10 UGT1A7 YWHAG

Link: http://amigo.geneontology.org/amigo/term/GO:0005080
